Organism: Homo sapiens
Source: Harmonizome dataset HMDB Metabolites of Enzymes
Set type: metabolite
Association: protein-metabolite associations by manual literature curation
Measurement: association by literature curation

Genes (34):
- APOA1 (apolipoprotein A1)
- APOA4 (apolipoprotein A4)
- APOA5 (apolipoprotein A5)
- APOB (apolipoprotein B)
- APOC3 (apolipoprotein C3)
- APOE (apolipoprotein E)
- CD36 (CD36 molecule (CD36 blood group))
- CEL (carboxyl ester lipase)
- CES1 (carboxylesterase 1)
- CETP (cholesteryl ester transfer protein)
- CPT1A (carnitine palmitoyltransferase 1A)
- CPT1B (carnitine palmitoyltransferase 1B)
- CPT2 (carnitine palmitoyltransferase 2)
- DGAT1 (diacylglycerol O-acyltransferase 1)
- DGAT2 (diacylglycerol O-acyltransferase 2)
- LIPA (lipase A, lysosomal acid type)
- LIPC (lipase C, hepatic type)
- LIPE (lipase E, hormone sensitive type)
- LIPF (lipase F, gastric type)
- LIPG (lipase G, endothelial type)
- LPL (lipoprotein lipase)
- MGLL (monoglyceride lipase)
- MOGAT1 (monoacylglycerol O-acyltransferase 1)
- MOGAT2 (monoacylglycerol O-acyltransferase 2)
- MOGAT3 (monoacylglycerol O-acyltransferase 3)
- MTTP (microsomal triglyceride transfer protein)
- P4HB (prolyl 4-hydroxylase subunit beta)
- PLB1 (phospholipase B1)
- PNLIP (pancreatic lipase)
- PNLIPRP1 (pancreatic lipase related protein 1)
- PNLIPRP2 (pancreatic lipase related protein 2 (gene/pseudogene))
- PNPLA3 (patatin like domain 3, 1-acylglycerol-3-phosphate O-acyltransferase)
- PNPLA4 (patatin like domain 4, phospholipase and triacylglycerol lipase)
- SLC27A1 (solute carrier family 27 member 1)

Set: TG(14:0/20:3n6/18:1(11Z))
Link: http://www.hmdb.ca/metabolites/HMDB42610
